Organism: Homo sapiens
Source: Harmonizome dataset CCLE Cell Line Gene CNV Profiles
Set type: cell line
Association: gene-cell line associations by copy number variation of gene across cell lines
Measurement: copy number variation by microarray

High copy number (764):
KCNN1, CCDC124, SLC5A5, RPL18A, SNORA68, ZNF285, HNRNPCL2, NIBAN3, MYO9B, DDA1, COLGALT1, ABHD8, USHBP1, PGLS, UNC13A, GTPBP3, FCHO1, PLVAP, HAUS8, MVB12A, MAP1S, BABAM1, NXNL1, SLC27A1, ANKLE1,
TMEM221, LRRTM4, ANO8, MRPL34, NR2F6, BST2, NOS2, JAK3, INSL3, B3GNT3, HAR1B, HAR1A, LOC63930, NUTM2D, GIPR, MIR642A, MIR642B, FBXO46, LOC388553, SNRPD2, SIX5, QPCTL, DMWD, RSPH6A, DMPK,
DKFZP434J0226, NANOS2, IGFL1, IGFL3, IGFL2, IGFL4, NOVA2, PGLYRP1, MIR769, CCDC61, HIF3A, PRG1, CD177, TEX101, TMEM91, EXOSC5, B9D2, BCKDHA, B3GNT8, ERICH4, DMAC2, CEACAM7, ARHGEF1, RPS19, CD79A,
LYPD4, DMRTC2, ODF4, CEACAM5, TLCD1, SNORD4A, SNORD42A, SNORD42B, PROCA1, SNORD4B, RAB34, RPL23A, DEFB115, DEFB116, AXL, TGFB1, HNRNPUL1, CCDC97, CEACAM3, CEACAM6, USE1, OCEL1, SPAG4, CPNE1, NFS1,
RBM12, CYP2A13, CYP2F1, CYP2G1P, CXCL17, LIPE, CNFN, CIC, PAFAH1B3, MEGF8, PRR19, TMEM145, GSK3A, ERF, ZNF526, ZNF574, GRIK5, MIR4323, LOC100505622, DEDD2, POU2F2, RABAC1, ATP1A3, PPY2P, FER1L4,
ERGIC3, IRF2BP1, MYPOP, SYMPK, FOXA3, COMMD7, LOC149950, C20orf203, PSG2, CYP2S1, PSG7, LINC00028, DEFB124, REM1, DEFB118, DEFB121, DEFB123, DEFB119, DEFB122, BCL2L1, MCTS2, MIR548O2, HM13-AS1, MIR3193, ID1,
COX4I2, HM13, PSG11, KRT18P55, PYY2, NLK, TMEM97, IFT20, CEACAM21, CEACAM4, OPA3, VMA12, MIR4723, SEBOX, VTN, SARM1, FAM222B, SDF2, TRAF4, NEK8, SUPT6H, MIR330, EML2-AS1, EML2, GPR4,
PSG9, VASP, PPM1N, RTN2, FOSB, ERCC1, POLR1G, RAB4B, EGLN2, MIA-RAB4B, RAB4B-EGLN2, MIA, NUMBL, COQ8B, ITPKC, ACTMAP, SNRPA, CEACAM1, CEACAM8, CYP2B6, PSG3, CYP2A6, NOL4L, ASXL1, C20orf173,
SLC46A1, PSG6, PSG1, DDX49, HOMER3, COPE, POLDIP2, TNFAIP1, ZNF829, LOC644189, ZFP82, LOC728752, ZNF566, ZNF529, ZNF382, ZNF567, ZNF260, ZNF461, SPAG5, ALDOC, SPAG5-AS1, RSKR, SLC13A2, BLTP2, ZNF383,
ZNF585B, ZNF585A, LYRM9, BLOC1S3, EXOC3L2, MARK4, GEMIN7, ZNF296, PPP1R37, TRAPPC6A, CLASRP, NKPD1, CKM, KLC3, ERCC2, NXPH3, SLC35B1, PPP1R13L, SPOP, PSG4, APOC1, APOC4-APOC2, APOC4, APOC1P1, RELB,
APOC2, CLPTM1, LOC284344, PSG8, SUGP2, LOC439994, ZNF790, ZNF790-AS1, ZNF345, ZNF568, ZNF226, APLP1, NFKBID, KIRREL2, HCST, NPHS1, TYROBP, SDHAF1, SYNE4, ALKBH6, CLIP3, LRFN3, ZNF420, FOXN1, PIGS,
UNC119, LOC284412, PCAT19, NT5E, PSG5, ARHGAP33, PROSER3, HSPB6, PRODH2, LIN37, U2AF1L4, IGFLR1, PSENEN, ZNF155, ZNF223, ZNF284, ZNF222, ZNF234, CBLC, BCAM, FLJ45513, KAT7, TAC4, FAM117A, SLC19A1,
CYP2B7P, LOC100379224, ZNF225, ZNF224, MIR4531, PVR, APOE, ZNF850, ZNF146, ZNF565, CAPNS1, COX7A1, TBCB, POLR2I, SLC25A42, ARMC6, ZNF573, SNORD49B, TRPV2, SNORD65, SNORD49A, SNHG29, LRRC75A, THAP8, LOC100134317,
CEACAM19, CEACAM16, NECTIN2, TOMM40, LINC00665, ZFP14, CYP2A7, COX6B1, DMKN, ZBTB32, KRTDAP, ETV2, UPK1A-AS1, UPK1A, TMEM147, LOC100506469, SBSN, GAPDHS, FFAR2, RBM42, HAUS5, KMT2B, ZNF781, ZNF607, ZFP30,
ZNF571, ZNF875, ZNF230, BCL3, BLVRB, SPRED3, GGN, SERTAD3, PSMD8, LOC100128682, LTBP4, TUBA3D, ZNF724, TMEM161A, C19orf33, YIF1B, KCNK6, CATSPERG, WDR87, SPINT2, LOC644554, PPP1R14A, DPF1, MEF2B, BORCS8,
BORCS8-MEF2B, SIPA1L3, LOC100631378, MAU2, LSM14A, ATP4A, FAAP24, LOC100289650, ZNF571-AS1, ZNF540, ZNF793, ZNF570, ZNF569, ZNF527, FXYD3, HPN, ZNF227, ZNF792, GRAMD1A, FXYD7, LGI4, FXYD1, SCN1B, HPN-AS1, ZNF302,
FXYD5, WTIP, SCGB1B2P, SERTAD1, HIPK4, PRX, PLD3, KCTD15, CEBPA-DT, CEBPG, PEPD, IFNE, MIR31, ZNF91, SHKBP1, PSG10P, WDR62, HAPLN4, TM6SF2, SUGP1, UBA2, IFNW1, IFNA4, IFNA7, IFNA21,
IFNA14, IFNA17, IFNA5, IFNA6, KLHL9, IFNA2, IFNA13, IFNA8, IFNA1, IFNB1, IFNA22P, CEP89, COL18A1, MIR31HG, FAM187B, GPATCH1, RHPN2, PDCD2L, GARRE1, GPI, USF2, HAMP, CHST8, SCGB2B2, SCGB2B3P,
SLC7A10, CEBPA, LRP3, C19orf47, MIR641, CCNP, TTC9B, AKT2, MIR5196, FFAR1, CD22, MAG, SPTBN4, IFNA16, RFXANK, NR2C2AP, NCAN, HACD4, MIR1288, LSR, WDR88, LINC00904, LOC400685, ZNF599, ZNF181,
ZNF30, MAP3K10, IFNA10, PDCD5, ANKRD27, RGS9BP, NUDT19, TDRD12, SLC7A9, NCOR1, PIGL, TSHR, SPPL2C, LINC02210, LOC644172, CPA6, ARF2P, LRRC37A4P, RPS6, ACER2, FOCAD, PLIN2, ARHGAP27, RRAGA, SCARNA8,
HAUS6, MAPT-IT1, MAPT-AS1, LRATD2, DPY19L3, TIMM50, SUPT5H, DLL3, EID2, LOC100129935, SELENOV, EID2B, LGALS13, MIR4474, MIR491, FBL, LINC03103, MIR4473, MLLT3, SLC24A2, SAXO1, DENND4C, SEPTIN14P20, UBXN4, MIR128-1,
DYRK1B, LEUTX, RPS16, PLEKHG2, STH, ZNF780B, ZNF780A, ZNF546, PSMC4, LGALS14, CLC, LGALS17A, LGALS16, MIR3152, LINC00221, CRHR1, ADAMTSL1, PLEKHM1, CRYBA1, SAMD4B, PAF1, MIR4530, ZFP36, MED29, TSPYL3,
PLAGL2, POFUT1, HELZ2, WNT3, RPRML, MIR5089, WNT9B, GOSR2, PCMTD2, UQCRFS1, NUFIP2, SH3GL2, PPDPF, SRMS, FNDC11, PTK6, KIF3B, EEF1A2, MIR124-3, SOX18, C20orf204, RGS19, LKAAEAR1, NPBWR2, ZNF512B,
PRPF6, SAMD10, UCKL1-AS1, TSHZ3, MRPL45P2, TCEA2, CHRNA4, PCAT1, ARFGAP1, MIR4326, FZD2, MYT1, FLJ16779, POP4, CNTLN, YTHDF1, MIR3196, BIRC7, NKAIN4, MYL4, CPNE4, GMEB2, MIR1208, LOC100505835, LINC00906,
UCKL1, MIR647, MIR1914, ABHD16B, TPD52L2, ZGPAT, MIR941-2, MIR941-3, MIR941-1, MIR941-4, DNAJC5, COL20A1, FCGBP, MYO18A, HCK, TM9SF4, C19orf12, CCM2L, SACK1C, EIF6, MMP24, KCNQ2, GDF5, UQCC1, CEP250,
R3HDM1, EFCAB13, PIPOX, PROCR, EDEM2, PLEKHF1, XKR7, ADAM3A, ARFRP1, TNFRSF6B, MAPT, RTEL1, RTEL1-TNFRSF6B, STMN3, VSTM2B, MEIOC, ZNF536, CDC27, CHAD, ACSF2, RSAD1, SPATA20, CACNA1G-AS1, EPN3, MYCBPAP,
LIME1, SLC2A4RG, LRRC59, ITGB3, TP53INP2, HMGB3P1, ACSS2, MIR499A, MIR499B, MYH7B, SPAG9, GSS, SNAR-H, MIR451B, MIR4732, MIR144, MIR451A, SEZ6, TBKBP1, MRPL27, EME1, BNC2, YY1AP1, LOC284080, ANKRD40,
LUC7L3, ABCC3, PDRG1, WFIKKN2, TBX21, NCOA6, PIGU, ZBTB46, PHF12, ERAL1, DHRS13, FLOT2, NPEPPS, KPNB1, XYLT2, KANSL1-AS1, TRPC4AP, LRIG2, MIR1207, ROMO1, TOB1-AS1, TOB1, AKR7A2P1, TTLL9, GGT7,
LGALS9, LOC284395, RHOC, MOV10, TAFA3, PPM1J, CAPZA1, ST7L, DLX3, DLX4, ITGA3, SP6, LRRC46, SCRN2, OSBPL7, MRPL10, DUSP15, FOXS1, MYLK2, TMEM92, LOC643441, MIR1206, SLC16A1, MIR4256, WNT2B,
OPRL1, TPX2, URI1, CCNE1, SAMD14, SGCA, PPP1R9B, H1-9P, COL1A1, RBM39, CACNA1G, SNX11, MIR1203, PDK2, PRR15L, PNPO, CDK5RAP3, SP2, MIR1205, MIR152, COPZ2, KANSL1, TRIM49, ANKRD20A12P, RUMY4,
PPIAL4G, CBX1, NFE2L1, MAGI3, PARD3B, TSHB, TSPAN2, MDGA1, CASC8, SYT6, PHTF1, NGF, POU5F1B, PHF20

Low copy number (907):
SPIN1, ZC2HC1A, LARP1, PHF8, NUP62CL, TTTY22, CDCA7L, BEX5, NOX1, XKRX, TCEAL6, GPRASP2, NXF4, CSTF2, SRPX2, MIR4740, MIR3186, TMEM105, LINC00482, FAAP100, EIF4A3, CBX4, CCDC40, CHMP6, BAIAP2-DT,
LOC100294362, CCDC137, TSPAN10, PDE6G, OXLD1, NPLOC4, GAA, TAF7L, RPL36A, GLA, RPL36A-HNRNPH2, TCEAL4, TMEM35A, TCEAL1, ZMAT1, BTK, TCEAL3, RAB40A, CENPI, GPRASP1, TIMM8A, HNRNPH2, SYTL4, GPRASP3, ARMCX1,
TMSB15A, ARMCX2, ARMCX3, ARMCX4, SERPINA7, TRMT2B, TNMD, ARMCX6, LINC00630, ARMCX5, ARMCX5-GPRASP2, RAB40AL, BAHCC1, SDK1, FSCN2, ACTG1, SGSH, ENPP7, MIR4739, CARD14, CBX8, ENDOV, MIR4730, TBC1D3B, NDUFAF8,
TEPSIN, ST6GALNAC2, ST6GALNAC1, JMJD6, MIR636, SRSF2, METTL23, ARL16, LINC00273, FXN, PCDH19, ESX1, TCEAL9, MORF4L2-AS1, BEX3, BEX2, TSPAN6, TCEAL7, BEX4, TCEAL5, MORF4L2, TCEAL8, TMEM31, TCEAL2, FBF1,
LOC643486, SLC26A11, CBX2, NPTX1, ENGASE, GPHN, SNHG16, SNORD1B, SNORD1A, SNORD1C, RHBDF2, MIR3065, MIR1250, MIR338, MIR657, CEP131, UBALD2, PRPSAP1, SPHK1, AANAT, ELMO1, MCRIP1, P4HB, PPP1R27, GCGR,
SLC25A10, MRPL12, HGS, FOXJ1, RNF157-AS1, MRPL38, TRIM65, TRIM47, NXF5, DRP2, BEX1, GALR2, CDK3, ZACN, EVPL, NAP1L3, PRCD, CYGB, RNF213, ANAPC11, ALYREF, ARHGDIA, NPB, MYADML2, PCYT2,
PYCR1, SIRT7, MAFG-AS1, MAFG, GOLGA6L6, PVALEF, GOLGA8CP, MXRA7, UBE2O, SNHG20, SCARNA16, RNF157, TMEM235, BIRC5, IL40, SOCS3, TK1, TEN1, ACOX1, AFMID, SYNGR2, H3-3B, UNC13D, FAM199X, H2BW2,
TMSB15B, LOC286437, SLC25A53, ARL13A, PLP1, ZCCHC18, TEN1-CDK3, MIR548Q, LGALS3BP, TIMP2, CANT1, CEP295NL, C1QTNF1-AS1, C1QTNF1, USP36, NOTUM, FAM133A, KIR3DL1, SLC38A10, TNRC6C, TMC6, TMC8, FLJ45079, EXOC7, DNASE2,
SNORD41, KLF1, SYCE2, GCDH, NBEAP1, JUNB, RTBDN, RNASEH2A, PRDX2, MAST1, GET3, TRIR, BEST2, HOOK2, PALM3, PODNL1, DCAF15, IL27RA, RLN3, CC2D1A, BRME1, STX10, IER2, NACC1, TRMT1,
LYL1, UNK, MIR4738, WBP2, GLRA4, RAB9B, NRK, SRP68, ASPSCR1, STRA13, LOC646214, CHML, LINC01193, OPN3, TGIF2LY, QRICH2, MFSD11, GADD45GIP1, RAD23A, ALK, DAND5, FARSA, CALR, FBXW9, WDR83,
MAN2B1, WDR83OS, DHPS, TNPO2, RFX1, ADGRL1, LOC100507373, ASF1B, LOC113230, PRKACA, SAMD1, MIR181D, MIR27A, MIR23AHG, MIR23A, NANOS3, MIR24-2, MIR181C, YJU2B, MRI1, C19orf53, ZSWIM4, CACNA1A, GALK1, SNX25,
NXF3, LOC100507351, KMO, HERC2P3, LRRC45, DCXR, GPS1, DUS1L, RAC3, MIR4316, ZNF791, ZNF564, ZNF442, ZNF799, CXADRP2, NFIX, PGS1, ITGB4, TEX13A, CD7, UTS2R, TEX19, FASN, RFNG, ZNF433,
ZNF763, ZNF709, CHEK2P2, ZNF491, ZNF440, CYTH1, CSNK1D, SLC16A3, SECTM1, ZNF833P, ZNF823, ZNF563, ZNF439, ZNF441, XRCC6P5, CDKN2A-AS1, OGFOD3, EIF3G, MIR4322, DNMT1, S1PR2, SNORD105B, SNORD105, P2RY11, SHFL,
ZNF627, ZNF20, CFAP97D1, DUSP3, SOST, ZNF878, ZNF69, CDK12, DHX8, ETV4, BAIAP2, CD300LG, RDH8, ACP5, ZNF653, FGF7P3, PRKCSH, ELOF1, CNN1, ECSIT, ELAVL3, ODAD3, RGL3, SWSAP1, EPOR,
PABPC5, ZNF625, ZNF44, ZNF788P, ZNF136, ZNF625-ZNF20, SEC14L1, MPP3, MEOX1, ZNF700, MIR2117, NAGS, TMEM101, FAM215A, MPP2, PPY, YIPF2, TIMM29, MIR199A1, TMED1, TMEM205, RAB3D, PLPPR2, ANGPTL8, FOXK2,
DMRTA1, MIR548AN, FN3K, FN3KRP, MIR1181, ARL4D, CDC37, TYK2, PPAN-P2RY11, PPAN, C3P1, WDR64, PDE4A, LSM5, LOC100130673, STAC2, RPL19, CACNB1, ARL5C, RAB40B, ITGA2B, HEXD, CYBC1, HNRNPA2B1, NFE2L3,
CBX3, AUTS2, PWWP3B, ZNF414, PRAM1, ADAMTS10, MED1, ZNF443, CDKN2D, ATG4D, MIR1238, KRI1, ZNF844, S1PR5, LSM12, PYY, G6PC3, HDAC5, RP9P, MIR638, CCDC159, C19orf38, CARM1, KANK2, LRRC37A11P,
FBXO47, PLXDC1, NARF, RPA4, MIR550A2, MIR550B2, ZNRF2P1, LINC00997, RP9, MBD3L1, ZNF750, OR7G1, OR7G3, MUC16, OR1M1, OR7G2, RPTOR, RPS28, NDUFA7, ZNF558, OR2Z1, ACTL9, MRPL4, ZGLP1, FDX2,
RAVER1, ICAM1, COL5A3, ANGPTL6, FBXL12, ZNF846, ZNF177, ZNF559-ZNF177, ZNF559, OR7E24, ZNF699, OR7D4, ZNF812P, ZNF561, ZNF561-AS1, ZNF562, ZNF266, OR7D2, UBL5, PIN1, ZNF426, CD320, ASB16, ASB16-AS1, ATXN7L3,
TMUB2, UBTF, HROB, AP1M2, SNX10, QTRT1, SLC44A2, MARCHF2, KBTBD2, NT5C3A, RAB11B, ANGPTL4, MIR4999, RAB11B-AS1, HNRNPM, MGAT5B, MRPL45, GPR179, CERS4, DPY19L1, MIR4748, TSPAN16, SPC24, TRIL, DOCK6,
LASP1NB, LOC100131347, WDR45B, HOXA1, HOXA10-HOXA9, HOTAIRM1, HOXA10-AS, HOXA2, HOXA9, SKAP2, HOXA3, HOXA-AS3, HOXA10, HOXA4, MIR196B, HOXA6, HOXA5, HOXA7, KIAA0087, PCDH11X, LOC100272216, LINC02860, DPY19L1P1, MIR4727, SPMAP1,
SNORA21, CWC25, PIP4K2B, GTF2H2C, GTF2H2C_2, PRR15, DKFZP586I1420, ZNRF2, MIR550A1, MIR550B1, CRHR2, GGCT, GARS1, LOC401320, ICAM5, ICAM4, ZNF121, ZNF560, AVL9, SLC25A39, FAM171A2, RUNDC3A, GRN, SLC4A1, MIR148A,
GPATCH8, PCDH11Y, ILF3-DT, INMT, AQP1, FBXL20, KANK3, LINC01239, MYO1F, MIR4726, MIR4734, PCGF2, MLLT6, CISD3, PSMB3, FKBP9, EPOP, SOCS7, RPS2P32, MALSU1, LOC100506497, DNM2, CDKN2A, CCDC200, TMEM106A,
NBR1, TBCD, MIR550A3, FKBP14, MTURN, RPL23, DNAH17, NEUROD6, CCDC57, DEFA10P, ITPRID1, OLFM2, ICAM3, GHRHR, PPP1R17, TOMM7, SNORD93, IL6, GPNMB, NUP42, NOD1, DEFB131A, MINDY4, INMT-MINDY4, NF1P2,
GUSBP3, WIPI2, SPAG16, CCDC126, CLK2P1, RBAKDN, RBAK, RBAK-RBAKDN, RNF216P1, FAM221A, LOC100506178, SLC29A4, NBR2, PTGES3L, IFI35, RPL27, VAT1, RND2, AARSD1, PTGES3L-AARSD1, G6PC1, LOC441204, ZNRF2P2, DPY19L2P3, PLEKHA8,
LINC00910, WIPF3, CLEC4G, NPVF, CYCS, GSDME, HYCC1, CD209, CLEC4GP1, DPY19L2P1, ILF3, STK31, TRA2A, PALS2, JAZF1-AS1, EVX1, HOXA11, HOXA11-AS, HOXA13, HOTTIP, RUNDC1, AOC4P, LINC00671, SCRN1, ADCYAP1R1,
LOC440434, FCER2, MCEMP1, TRAPPC5, BMPER, PSME3, AOC2, RAMP2, AOC3, BECN1, RAMP2-AS1, VPS25, WNK4, COA3, CNTD1, STXBP2, PCP2, PET100, RETN, CLEC4M, XAB2, IGF2BP3, SRCIN1, NPY, LOC100128573,
MIR4656, AP5Z1, RADIL, PAPOLB, TAX1BP1, LASP1, CPVL, TNRC18, DUSP14, C17orf78, EVI5L, LYPLA2P2, FLJ22184, CAMSAP3, KLHL7, CCL25, GHDC, OSBPL3, KLHL7-DT, SAXO5, ZNF358, MBD3L5, MBD3L4, MBD3L3, MBD3L2,
LFNG, BRAT1, MIR4648, AMZ1, ZNF557, ARHGAP23, SEPTIN9, MMD2, TBC1D16, YWHAEP7, DDX52, HNF1B, ASAH2, CTXN1, TIMM44, CORO6, ABHD15, TP53I13, GIT1, LHX1, HIBADH, STAT5B, HCRT, KCNH4, FLJ25758,
ARHGEF18, CHST12, TTYH3, MCOLN1, PEX11G, FOXK1, RAB5C, ZNF317, ELAVL1, SYNRG, MIR2909, LRRC8E, TGFBR3L, SNAPC2, EZH1, TUBG1, CAVIN1, MLX, COASY, PSMC3IP, PLEKHH3, TUBG2, CNTNAP1, CCR10, NAGLU,
HSD17B1, ANKRD13B, FBN3, NDUFA11, ACSBG2, INSR, NRTN, GNA12, PRR22, ALKBH7, PSPN, CLPP, CATSPERD, LOC390705, MICOS13, MIR4523, RPL36, HSD11B1L, LONP1, VMAC, CAPS, AATF, CCL16, CCL23, CCL15,
CCL18, CCL3, STAT3, RETREG3, MIR5010, POTEM, RNA5SP411, ZNF890P, CACNA1D, ACER1, QTGAL, MLLT1, DUS3L, GTF2F1, MIR3940, KHSRP, ELFN1, ADGRE4P, SH2D3A, GPR108, TRIP10, SAFB2, BLMH, NSRP1, SLC6A4,
MIR423, MIR3184, TBC1D29P, NUDT1, MRM2, TNFSF14, NLE1, FNDC8, RAD51D, LOC100128568, RANBP3, SLFN12L, SNORD7, SLFN14, PEX12, TMEM98, LYZL6, CCL5, HEATR9, CCL14, CCL15-CCL14, SPMIP4, ATP6V0A1, MAP2K7, LINC02167,
TUBB4A, NR2E3, DENND1C, DHRS11, MRM1, CRB3, STAT5A, MIR1469, NR2F2, ZNRF4, IGDCC3, LOC145837, RPLP1, KIF23, MIR4747, SKOR1, PSMG3-AS1, TFAMP1, CLN6, PSMG3, MAFK, CALML4, INTS1, TMEM184A, UNCX,
SLC35G3, UNC45B, SLC25A41, SLC25A23, SNAPC5, RFX2, GOSR1, MIR4655, RPL4, SNORD16, SNORD18A, SNORD18C, SNORD18B, PNPLA6, TINCR, PARP16, SCARNA14, NPSR1, TIPIN, IGDCC4, VAV1, C3, LCTL, TMIGD1, SPESP1,
RPL23P8, SP4, ELAVL2, C15orf61, IQCH-AS1, MIR4312, ANP32A-IT1, CNTNAP3B, SNX8, CD70, ZNF830, CCT6B, LIG3, RAD51L3-RFFL, RFFL, CCL11, CCL8, RDM1, TMEM132E-DT, RAB11A, KEAP1, MIR211, NSMCE3, TNFSF9, UHRF1,
CCL2, FEM1B, LOC100289656, OCM, WHAMMP2, MIR4511, DENND4A

Gene list: NCIH647
Human non-small cell lung adenosquamous carcinoma cell line, established from a 56 years old caucasian male. (BRENDA Tissue and Enzyme Source Ontology, BTO_0005294)
